LINC00491 (long independently transcribed non-coding RNA 491)
Homo sapiens, LncTarD

Positively regulated targets (1):
- ROCK1 (Rho associated coiled-coil containing protein kinase 1): Hepatocellular carcinoma, ceRNA(miR-324-5p), cell proliferation(+);cell migration(+);cell invasion(+);apoptosis process(-);cell cycle(+);colony formation(+); PMID 34876144
